TEAD1
Homo sapiens, Harmonizome dataset Pathway Commons Protein-Protein Interactions

TEA domain family member 1 (SV40 transcriptional enhancer factor). This gene encodes a ubiquitous transcriptional enhancer factor that is a member of the TEA/ATTS domain family. This protein directs the transactivation of a wide variety of genes and, in placental cells, also acts as a transcriptional repressor. Mutations in this gene cause Sveinsson's chorioretinal atrophy. Additional transcript variants have been described but their full-length natures have not been experimentally verified. [provided by RefSeq, May 2010] (NCBI Entrez Gene Database, 7003)

Link: http://www.ncbi.nlm.nih.gov/gene/7003
Set type: interacting protein
Association: protein-protein associations from low-throughput or high-throughput protein-protein interaction data
Measurement: association by data aggregation

Genes (37):
- AMOTL1 (angiomotin like 1)
- AMOTL2 (angiomotin like 2)
- ARID1A (AT-rich interaction domain 1A)
- ARID1B (AT-rich interaction domain 1B)
- BCL9L (BCL9 like)
- DPF2 (double PHD fingers 2)
- ENO1 (enolase 1)
- GCAT (glycine C-acetyltransferase)
- HLA-DMB (major histocompatibility complex, class II, DM beta)
- INSR (insulin receptor)
- MAX (MYC associated transcriptional regulator X)
- MEF2A (myocyte enhancer factor 2A)
- MEF2B (myocyte enhancer factor 2B)
- MEF2C (myocyte enhancer factor 2C)
- MPDZ (multiple PDZ domain crumbs cell polarity complex component)
- MYH7 (myosin heavy chain 7)
- NCOA1 (nuclear receptor coactivator 1)
- PALS1 (protein associated with LIN7 1, MAGUK p55 family member)
- PATJ (PATJ crumbs cell polarity complex component)
- POU2F1 (POU class 2 homeobox 1)
- RASSF8 (Ras association domain family member 8)
- SMARCD1 (SWI/SNF related BAF chromatin remodeling complex subunit D1)
- SOX2 (SRY-box transcription factor 2)
- SRF (serum response factor)
- TBP (TATA-box binding protein)
- TEAD3 (TEA domain transcription factor 3)
- TP53BP2 (tumor protein p53 binding protein 2)
- UBC (ubiquitin C)
- UBTD1 (ubiquitin domain containing 1)
- VGLL1 (vestigial like family member 1)
- VGLL2 (vestigial like family member 2)
- VGLL4 (vestigial like family member 4)
- YAP1 (Yes1 associated transcriptional regulator)
- YWHAG (tyrosine 3-monooxygenase/tryptophan 5-monooxygenase activation protein gamma)
- YWHAH (tyrosine 3-monooxygenase/tryptophan 5-monooxygenase activation protein eta)
- YWHAQ (tyrosine 3-monooxygenase/tryptophan 5-monooxygenase activation protein theta)
- ZDHHC17 (zDHHC palmitoyltransferase 17)
